meiotic spindle
Drosophila melanogaster, Gene Ontology annotations

A spindle that forms as part of meiosis. Several proteins, such as budding yeast Spo21p, fission yeast Spo2 and Spo13, and C. elegans mei-1, localize specifically to the meiotic spindle and are absent from the mitotic spindle.

Identifier: GO:0072687
Parent terms: is a spindle
Child terms with annotated genes: meiotic spindle pole (3); meiotic spindle midzone (7)
Aspect: cellular component
Evidence codes: IDA direct assay

Genes annotated directly (5):
- Klp10A (Kinesin-like protein at 10A): located in, IDA PMID:22865737
- gammaTub37C (gamma-Tubulin at 37C): located in, IDA PMID:21852952
- ncd (non-claret disjunctional): located in, IDA PMID:18250200
- dgt2 (dim gamma-tubulin 2): located in, IDA PMID:23785300
- wac (wee Augmin): located in, IDA PMID:23785300

Further genes annotated to more specific terms (8):
aurB, aust, borr, Det, Grip71, Incenp, ssp2, sub
